Organism: Homo sapiens
Source: CellMarker 2.0
Tissue: Kidney
Condition: Renal Cell Carcinoma

Marker genes (7):
- ENG (endoglin): review (PMID 33188876)
- PROM1 (prominin 1): reported as CD133; experiment (PMID 29050853); review (PMID 33188876)
- POU5F1 (POU class 5 homeobox 1): reported as OCT4; review (PMID 33188876)
- CXCR4 (C-X-C motif chemokine receptor 4): experiment (PMID 27638770); review (PMID 33188876)
- CD200 (CD200 molecule): review (PMID 33188876)
- CD44 (CD44 molecule (IN blood group)): review (PMID 33188876)
- ALDH1A1 (aldehyde dehydrogenase 1 family member A1): reported as ALDH1; review (PMID 33188876)

Cell type: Cancer stem cell, Kidney, Renal Cell Carcinoma
Papers: Reduced expression of CXCR4, a novel renal cancer stem cell marker, is associated with high-grade renal cell carcinoma. Journal of cancer research and clinical oncology 2016 (PMID 27638770) | Cytoplasmic expression of CD133 stemness marker is associated with tumor aggressiveness in clear cell renal cell carcinoma. Experimental and molecular pathology 2017 (PMID 29050853) | Designing precision medicine panels for drug refractory cancers targeting cancer stemness traits. Biochimica et biophysica acta. Reviews on cancer 2020 (PMID 33188876)
